Organism: Homo sapiens
Source: Harmonizome dataset HMDB Metabolites of Enzymes
Set type: metabolite
Association: protein-metabolite associations by manual literature curation
Measurement: association by literature curation

Genes (80):
ACAP1, ASAP1, ATP10A, ATP10B, ATP10D, ATP11A, ATP11B, ATP11C, ATP8A1, ATP8A2, ATP8B1, ATP8B2, ATP8B3, ATP8B4, ATP9A, CAVIN2, INPP5D, INPPL1, PIGA, PIGB, PIGC, PIGF, PIGG, PIGH, PIGL,
PIGM, PIGN, PIGO, PIGQ, PIGS, PIGT, PIGU, PIGV, PIGW, PIGX, PIGY, PIGZ, PIK3C3, PIK3CA, PIK3CB, PIK3CD, PIK3CG, PIP4P1, PIP4P2, PISD, PITPNA, PITPNB, PITPNC1, PITPNM1, PITPNM2,
PITPNM3, PLA1A, PLCB1, PLCB2, PLCB3, PLCB4, PLCD1, PLCD3, PLCD4, PLCE1, PLCG1, PLCG2, PLCH1, PLCH2, PLCXD1, PLCXD2, PLCXD3, PLCZ1, PLEKHA8, PLSCR1, PLSCR2, PLSCR3, PLSCR4, PLSCR5, PLTP,
PREX1, PTDSS1, PTDSS2, PTEN, TPTE2

Gene list: PIP(18:0/18:2(9Z,12Z))
Link: http://www.hmdb.ca/metabolites/HMDB09951
